GO term: negative regulation of GTPase activity
Species: Macaca mulatta
Database: Gene Ontology annotations
Description: Any process that stops or reduces the rate of GTP hydrolysis by a GTPase.
Identifier: GO:0034260
Synonyms: down regulation of GTPase activity; down-regulation of GTPase activity; downregulation of GTPase activity; negative regulation of guanosinetriphosphatase activity
Parent terms: is a regulation of GTPase activity; is a negative regulation of biological process; is a negative regulation of hydrolase activity
Aspect: biological process
Evidence codes: IBA biological aspect of ancestor; ISS sequence or structural similarity

Genes annotated directly (2):
- SH3BP4 (SH3 domain binding protein 4): involved in, IBA
- RCC2 (regulator of chromosome condensation 2): involved in, ISS (has input UniProtKB:P63001; happens during substrate adhesion-dependent cell spreading; has input UniProtKB:P62331; happens during substrate adhesion-dependent cell spreading)
